# lytic vacuole

Organism: Bos taurus
Source: Gene Ontology annotations
Aspect: cellular component
Further genes annotated only to more specific terms: 448
Evidence codes: IBA biological aspect of ancestor; IEA electronic annotation

A vacuole that is maintained at an acidic pH and which contains degradative enzymes, including a wide variety of acid hydrolases.

Genes annotated directly (2):
- ABCC13 (ATP binding cassette subfamily C member 13): located in, IEA
- UVRAG (UV radiation resistance associated): is active in, IBA

Identifier: GO:0000323
Parent terms: is a vacuole
Child terms with annotated genes: lysosome (449); lytic vacuole membrane (258)
